Organism: Homo sapiens
Source: Harmonizome dataset GO Cellular Component Annotations 2015
Set type: cellular component

Genes (5):
- BIRC5 (baculoviral IAP repeat containing 5)
- AURKA (aurora kinase A)
- AURKB (aurora kinase B)
- CDCA8 (cell division cycle associated 8)
- AURKC (aurora kinase C)

Set: chromosome passenger complex
A eukaryotically conserved protein complex that localizes to kinetochores in early mitosis, the spindle mid-zone in anaphase B and to the telophase midbody. It has been proposed that the passenger complex coordinates various events based on its location to different structures during the course of mitosis. Complex members include the BIR-domain-containing protein Survivin, Aurora kinase, INCENP and Borealin. (Gene Ontology, GO_0032133)
Link: http://amigo.geneontology.org/amigo/term/GO:0032133
